Organism: Saccharomyces cerevisiae S288C
Source: Alliance of Genome Resources disease annotations
Evidence codes: IEA electronic annotation

Associated genes (1):
- YHP1 (Yhp1p): implicated via orthology, IEA based on RAX2 (Hsa)

Disease: cone-rod dystrophy 11
A cone-rod dystrophy that has material basis in heterozygous mutation in the RAX2 gene on chromosome 19p13.
Identifier: DOID:0111018
Synonyms: CORD11
Parent terms: is a cone-rod dystrophy; is a retinitis pigmentosa
